Organism: Danio rerio
Source: ZFIN single-gene phenotypes, by affected structure or process
Aspect: biological process

Genes whose perturbation gives this phenotype (1):
- dio2 (iodothyronine deiodinase 2): (premature) dio2<lv1/lv1> ZDB-PUB-190301-9

Phenotype: reproductive senescence
A life cycle stage during which the reproductive capacity and fitness of an organism declines.
Identifier: GO:1990636
Parent terms: is a biological phase
